Abnormal cardiac ventricular function
Homo sapiens, DisGeNET, all sources

UMLS: C4280733
Class: Finding

Score 0.1 to 0.3 (6):
DLD EYA4 HLA-DRB1 NONO TET2 BTNL2
